Fatty Acid Biosynthesis(Homo sapiens)
Homo sapiens, Harmonizome dataset WikiPathways Pathways

Link: http://www.wikipathways.org/instance/WP357_r70641
Set type: pathway

Genes (22):
FASN, ACSL6, ACSL3, ACSL5, SCD, ACSL1, ACLY, ACAA2, ECHDC2, ACACA, PC, ACACB, ECHDC3, HADH, ECH1, ACSS2, PECR, ECHDC1, ACSL4, DECR1, ECHS1, MECR
